GO term: rRNA base methylation
Species: Pseudomonas aeruginosa PAO1
Database: Gene Ontology annotations
Description: The addition of a methyl group to an atom in the nucleoside base portion of a nucleotide residue in an rRNA molecule.
Identifier: GO:0070475
Parent terms: is a rRNA methylation
Child terms with annotated genes: rRNA (guanine-N7)-methylation (2)
Aspect: biological process
Evidence codes: IBA biological aspect of ancestor; IEA electronic annotation

Genes annotated directly (3):
- PA5019 (hypothetical protein): involved in, IEA; IBA
- PA3806 (23S rRNA (adenine(2503)-C(2))-methyltransferase RlmN): involved in, IEA
- PA4420 (S-adenosyl-methyltransferase MraW): involved in, IBA; IEA

Genes annotated directly: involved in, IBA (11):
PA4627, PA3840, PA0370, PA0354, PA0017, rlmD, PA5071, PA3680, PA0419, PA4004, PA4617

Further genes annotated to more specific terms (2):
PA3048, rsmG
